autosomal recessive nonsyndromic deafness 28
Mus musculus, Rat Genome Database disease ontology annotations

An autosomal recessive nonsyndromic deafness that is characterized by prelingual onset with severe to profound, stable hearing loss and has material basis in mutation in the TRIOBP gene on chromosome 22q13.

Identifier: DOID:0110486
Synonyms: autosomal recessive deafness 28; autosomal recessive nonsyndromic hearing loss 28; DFNB28; TRIOBP-related condition; TRIOBP-related disorders
Parent terms: is a autosomal recessive nonsyndromic deafness
Evidence codes: IAGP association of genotype and phenotype; ISO sequence orthology

Genes annotated directly (3):
- Espn (espin): ISO from ClinVar PMID:25741868
- Trio (triple functional domain (PTPRF interacting)): ISO from ClinVar PMID:18452394; ISO from ClinVar PMID:25741868
- Triobp (TRIO and F-actin binding protein): IAGP from MouseDO; ISO from CTD; ISO from OMIM; 1 more
